Organism: Xenopus laevis
Source: Alliance of Genome Resources disease annotations
Evidence codes: IEA electronic annotation

Associated genes (1):
- ppp2r3c.L (protein phosphatase 2 regulatory subunit B', gamma L homeolog): implicated via orthology, IEA based on PPP2R3C (Hsa)

Disease: spermatogenic failure 36
A spermatogenic failure characterized by spermatozoa showing anomalies of the head, acrosome, and nucleus of the sperm resulting in reduced fertility that has material basis in heterozygous mutation in the PPP2R3C gene on chromosome 14q13.2.
Identifier: DOID:0111921
Synonyms: SPGF36
Parent terms: is a autosomal dominant disease; is a spermatogenic failure
